# icosanoid metabolic process (GO:0006690)

Organism: Homo sapiens
Source: miEAA, GO Annotations indirect mature

microRNAs (138):
hsa-let-7b-5p, hsa-miR-106a-5p, hsa-miR-106b-5p, hsa-miR-10a-5p, hsa-miR-1207-5p, hsa-miR-1224-3p, hsa-miR-1228-3p, hsa-miR-1234-3p, hsa-miR-124-3p, hsa-miR-1285-3p, hsa-miR-146b-5p, hsa-miR-147a, hsa-miR-150-5p, hsa-miR-17-5p, hsa-miR-1827, hsa-miR-186-3p, hsa-miR-1909-3p, hsa-miR-196a-3p, hsa-miR-20a-5p, hsa-miR-20b-5p, hsa-miR-2110, hsa-miR-2114-5p, hsa-miR-2115-3p, hsa-miR-2276-5p, hsa-miR-24-3p,
hsa-miR-26b-5p, hsa-miR-302a-3p, hsa-miR-302b-3p, hsa-miR-302c-3p, hsa-miR-302d-3p, hsa-miR-302e, hsa-miR-30a-5p, hsa-miR-3157-5p, hsa-miR-3178, hsa-miR-3187-5p, hsa-miR-335-5p, hsa-miR-340-3p, hsa-miR-342-3p, hsa-miR-34b-3p, hsa-miR-3652, hsa-miR-3675-3p, hsa-miR-372-3p, hsa-miR-373-3p, hsa-miR-383-3p, hsa-miR-3929, hsa-miR-4252, hsa-miR-4271, hsa-miR-4284, hsa-miR-4287, hsa-miR-4293,
hsa-miR-4310, hsa-miR-4430, hsa-miR-4438, hsa-miR-4469, hsa-miR-4478, hsa-miR-4486, hsa-miR-449c-5p, hsa-miR-4505, hsa-miR-4508, hsa-miR-4649-3p, hsa-miR-4668-3p, hsa-miR-4684-5p, hsa-miR-4685-3p, hsa-miR-4691-3p, hsa-miR-4711-5p, hsa-miR-4725-3p, hsa-miR-4731-5p, hsa-miR-4738-3p, hsa-miR-4742-5p, hsa-miR-4755-3p, hsa-miR-4763-3p, hsa-miR-4786-5p, hsa-miR-4793-3p, hsa-miR-485-5p, hsa-miR-496,
hsa-miR-508-5p, hsa-miR-5089-5p, hsa-miR-5090, hsa-miR-512-3p, hsa-miR-5189-5p, hsa-miR-519d-3p, hsa-miR-520a-3p, hsa-miR-520b-3p, hsa-miR-520c-3p, hsa-miR-520d-3p, hsa-miR-520e-3p, hsa-miR-520g-3p, hsa-miR-520h, hsa-miR-526b-3p, hsa-miR-548av-3p, hsa-miR-548c-3p, hsa-miR-5588-3p, hsa-miR-5589-5p, hsa-miR-5690, hsa-miR-5694, hsa-miR-5787, hsa-miR-605-5p, hsa-miR-612, hsa-miR-619-5p, hsa-miR-627-3p,
hsa-miR-642a-5p, hsa-miR-647, hsa-miR-6504-3p, hsa-miR-6506-5p, hsa-miR-6512-3p, hsa-miR-661, hsa-miR-665, hsa-miR-6720-5p, hsa-miR-6722-3p, hsa-miR-6746-5p, hsa-miR-6771-3p, hsa-miR-6771-5p, hsa-miR-6775-5p, hsa-miR-6778-3p, hsa-miR-6780b-5p, hsa-miR-6783-5p, hsa-miR-6784-5p, hsa-miR-6808-5p, hsa-miR-6827-3p, hsa-miR-6842-3p, hsa-miR-6845-3p, hsa-miR-6849-3p, hsa-miR-6860, hsa-miR-6867-3p, hsa-miR-6884-5p,
hsa-miR-6892-3p, hsa-miR-6893-5p, hsa-miR-7107-5p, hsa-miR-7113-3p, hsa-miR-7151-3p, hsa-miR-7157-5p, hsa-miR-7160-5p, hsa-miR-766-3p, hsa-miR-7703, hsa-miR-7977, hsa-miR-93-5p, hsa-miR-939-3p, hsa-miR-940
